Organism: Mus musculus
Source: miEAA, GO Annotations indirect mature

microRNAs (4):
mmu-miR-133a-3p mmu-miR-1942 mmu-miR-342-3p mmu-miR-377-3p

microRNA set: rod bipolar cell terminal bouton (GO:1990795)
